Gene list: heparan sulfate proteoglycan metabolic process (GO:0030201)
Species: Caenorhabditis elegans
Database: WormEnrichr library GO Biological Process AutoRIF Predicted zscore
Set type: genes predicted for the term from their co-expression with genes already linked to it

Genes (200):
aat-3, afd-1, agr-1, ajm-1, alg-1, apa-2, arrd-4, atf-6, atg-2, B0228.6, baz-2, bed-2, bet-1, bet-2, C05D9.7, C05E11.3, C06B8.7, C16H3.3, C33D9.5, C52B9.8, cam-1, cbp-1, cdc-25.2, cdh-3, cdh-4,
cdh-9, ced-11, ceh-20, cfz-2, chd-3, chd-7, cht-1, chts-1, citk-1, clec-78, cls-3, cnt-2, coh-1, col-121, crb-1, cst-1, cwn-2, daf-1, daf-19, ddr-1, ddr-2, dep-1, dex-1, dgn-1, din-1,
dip-2, dlg-1, dpy-17, dpy-21, dpy-22, dpy-27, dsh-1, dys-1, ebax-1, efn-4, egl-27, egl-46, elks-1, epg-7, epi-1, eya-1, F10G8.8, F14B4.1, F20C5.6, F33E2.5, F39C12.1, F46H5.4, F47G4.4, F52G3.1, F53B3.5,
fbxc-51, flcn-1, fln-2, fmi-1, gei-4, gei-8, git-1, gogo-1, grdn-1, hbl-1, hmp-1, hmr-1, hrpr-1, hst-3.2, ifa-3, igcm-1, igcm-3, ina-1, inx-3, jac-1, jmjd-3.1, K01A2.3, K09F5.6, K10C3.4, kal-1,
lam-1, lam-2, lam-3, ldb-1, let-19, let-418, let-526, lgl-1, lin-17, lrch-1, lrk-1, lron-11, lrp-2, mab-20, madd-2, magi-1, mbk-2, mel-11, mig-10, mig-15, mig-38, miz-1, mtm-5, myrf-2, nab-1,
ncam-1, ncx-3, nlr-1, nsy-1, osg-1, pat-3, pbrm-1, pha-4, pkn-1, plx-2, pop-1, pqn-41, pqn-65, pqn-80, ptp-3, ptrn-1, pxd-1, R09E10.5, rig-1, rig-4, rpm-1, rsf-1, sam-10, sax-3, sdc-3,
sdn-1, set-16, set-19, shn-1, skr-21, sma-1, sma-9, sor-1, spat-3, spc-1, src-1, ssl-1, sup-26, sup-37, swsn-4, syd-2, syg-1, syg-2, T09B4.5, T26C12.3, tam-1, ten-1, tln-1, toca-1, tol-1,
tres-1, tsp-17, ttyh-1, unc-33, unc-40, unc-44, unc-5, unc-6, unc-70, unc-73, unc-84, vab-1, vab-15, vab-3, vav-1, W03G11.4, Y39G10AR.11, Y49A10A.2, Y64G10A.7, Y75B8A.6, zag-1, zfp-1, ZK287.1, zoo-1, ztf-6
